# closure of optic fissure (GO:0061386)

Organism: Danio rerio
Source: FishEnrichr library GO Biological Process GeneRIF Predicted zscore
Set type: genes predicted for the term from their co-expression with genes already linked to it

Genes (76):
- abcc6a (ATP binding cassette subfamily C member 6a)
- arf1 (ARF GTPase 1)
- ascl1a (achaete-scute family bHLH transcription factor 1a)
- atoh8 (atonal bHLH transcription factor 8)
- bmp2a (bone morphogenetic protein 2a)
- bmp3 (bone morphogenetic protein 3)
- cavin1b (caveolae associated protein 1b)
- cdkn1ca (cyclin dependent kinase inhibitor 1Ca)
- col10a1a (collagen, type X, alpha 1a)
- col11a2 (collagen, type XI, alpha 2)
- col2a1a (collagen, type II, alpha 1a)
- col9a1b (collagen, type IX, alpha 1b)
- crabp2a (cellular retinoic acid binding protein 2, a)
- cyp26b1 (cytochrome P450 family 26 subfamily B member 1)
- dla (deltaA)
- dld (deltaD)
- dlx3b (distal-less homeobox 3b)
- dlx5a (distal-less homeobox 5a)
- dusp6 (dual specificity phosphatase 6)
- egf (epidermal growth factor)
- eif1axb (eukaryotic translation initiation factor 1A X-linked b)
- entpd5a (ectonucleoside triphosphate diphosphohydrolase 5a)
- fgf10a (fibroblast growth factor 10a)
- fgf10b (fibroblast growth factor 10b)
- fgfr3 (fibroblast growth factor receptor 3)
- foxa2 (forkhead box A2)
- fzd7a (frizzled class receptor 7a)
- fzd8a (frizzled class receptor 8a)
- gfi1aa (growth factor independent 1A transcription repressor a)
- gli2a (GLI family zinc finger 2a)
- gpc4 (glypican 4)
- her8a (hairy-related 8a)
- hoxd4a (homeobox D4a)
- id1 (inhibitor of DNA binding 1, HLH protein)
- ifitm5 (interferon induced transmembrane protein 5)
- igfbp3 (insulin like growth factor binding protein 3)
- ihhb (Indian hedgehog signaling molecule b)
- jam3b (junctional adhesion molecule 3b)
- kremen1 (kringle containing transmembrane protein 1)
- lhx5 (LIM homeobox 5)
- meox1 (mesenchyme homeobox 1)
- myo1b (myosin IB)
- naca (nascent polypeptide associated complex subunit alpha)
- net1 (neuroepithelial cell transforming 1)
- nkx6-1 (NK6 homeobox 1)
- nog1 (noggin 1)
- nog2 (noggin 2)
- nr2f1a (nuclear receptor subfamily 2, group F, member 1a)
- otol1a (otolin 1a)
- otpb (orthopedia homeobox b)
- pcdh18b (protocadherin 18b)
- pcsk5a (proprotein convertase subtilisin/kexin type 5a)
- plod1a (procollagen-lysine, 2-oxoglutarate 5-dioxygenase 1a)
- prp
- ptbp1a (polypyrimidine tract binding protein 1a)
- rasl11b (RAS-like, family 11, member B)
- rbm24a (RNA binding motif protein 24a)
- rpl22 (ribosomal protein L22)
- rpl36 (ribosomal protein L36)
- rps19 (ribosomal protein S19)
- sdc2 (syndecan 2)
- sec31a (SEC31 homolog A, COPII coat complex component)
- sema3d (sema domain, immunoglobulin domain (Ig), short basic domain, secreted, (semaphorin) 3D)
- serpinh1b (serpin peptidase inhibitor, clade H (heat shock protein 47), member 1b)
- shha (sonic hedgehog signaling molecule a)
- shhb (sonic hedgehog signaling molecule b)
- slc17a8 (solute carrier family 17 member 8)
- slit3 (slit homolog 3 (Drosophila))
- smad1 (SMAD family member 1)
- smo (smoothened, frizzled class receptor)
- sparc (secreted protein, acidic, cysteine-rich (osteonectin))
- tbxta (T-box transcription factor Ta)
- tfap2a (transcription factor AP-2 alpha)
- ush1c (Usher syndrome 1C)
- wnt16 (wingless-type MMTV integration site family, member 16)
- yap1 (Yes1 associated transcriptional regulator)
